achromatopsia 6
Rattus norvegicus, Rat Genome Database disease ontology annotations

A cone dystrophy that is characterized by reduced visual acuity, photoaversion, night blindness, and abnormal color vision and that has material basis in mutation in the gene encoding the gamma subunit of cone cGMP-phosphodiesterase (PDE6H) on chromosome 12p13.

Identifier: DOID:0081025
Synonyms: ACHM6; cone dystrophy with night blindness and supernormal rod responses, PDE6H-related; RCD3A; retinal cone dystrophy 3A
Parent terms: is a cone dystrophy; is a achromatopsia
Evidence codes: ISO sequence orthology

Genes annotated directly (1):
- Pde6h (phosphodiesterase 6H): ISO from CTD; ISO from OMIM; ISO from ClinVar PMID:15629837
